PMC6081411-41598 2018 29992 MOESM5 ESM.xlsx-up 1-Unnamed 1
Homo sapiens, Enrichr library Rummagene signatures

Study: PMC6081411
Set type: gene sets mined from supplementary tables of open-access papers
Resource: https://rummagene.com/

Labelled up (215):
ABCA4, ACAN, ACOD1, ACSL6, ACTA1, ADRA1B, AKT3, ALDH1B1, ALPG, ALPI, ALPP, AMDHD1, ANKRD1, APOBEC3B, APOBEC3D, APOBEC3F, APOBEC3G, APOBEC3H, BARX1, BCL2A1, BMP6, CALB2, CALCA, CCDC166, CCL7,
CCL8, CD300E, CDHR1, CEACAM1, CEACAM5, CEACAM6, CEACAM7, CHI3L1, CHST4, CLDN16, CNMD, CNTNAP4, CRYAB, CXCL10, CXCL11, CXCL5, CXCL6, CYP2F1, CYP2F2P, DAPP1, DHDH, DLX3, DSG3, EDN1, FAM107A,
FAM180A, FGF21, FOXA3, FOXQ1, FXYD4, GAL, GBP1, GBP2, GBP3, GBP5, GDA, GDPD2, GPR37L1, GPR55, GSTA1, GSTA2, GSTA3, GSTA5, HRCT1, HSPB3, HTR1D, HYAL4, IAPP, ICAM1, IDO1,
IFIH1, IFNB1, IFNG, IFNL1, IFNL2, IFNL3, IGLON5, IL1R2, IL2RA, IL34, IL36G, KCNG1, KCNJ12, KCNJ18, KCNK9, KIF19, KLHDC7B, KLHL30, KLHL38, KLK1, KLK10, KLK14, KLK6, KLK8, KRT16,
KRT23, KRT33A, KRT4, KRT77, KRT81, KRT85, KRTDAP, L1CAM, LAMP3, LEMD1, LIF, LMO1, LRRN4, LY6D, LY6G6C, MAGEA10, MAGEA11, MAGEA3, MAGEA4, MAGEA6, MAGEA8, MAGEA9, MAGEA9B, MAGEB1, MAGEB2,
MAGEB4, MARCO, MESP2, MMP20, MMP7, MOG, MRGPRE, MT1X, MT2A, MUC15, MUC16, MX1, MX2, MYBL1, MYBPC2, MYOZ1, NFE2, NIM1K, NKX1-2, NLRP10, NLRP2, NLRP7, NOTUM, NPR3, OPRK1,
OR2I1, PGBD5, PLA2G4A, PLCD1, PROKR2, PSG1, PSG3, PSG4, PSG6, PSG7, PSG8, PSG9, PSORS1C2, PTPRQ, QPCT, RASGEF1A, RDH10, REG1A, REG1B, RIC3, RNASE10, RNF222, RSPO1, RTP3, RTP4,
SCEL, SCGB3A2, SERPINB7, SLC13A5, SLC15A1, SLC26A9, SLC27A6, SLC28A1, SLC38A3, SLC52A1, SLC52A2, SLC6A2, SOX21, SP7, SPAAR, ST6GALNAC5, TAP1, TAP2, TBX4, TDRD12, TGM1, TINCR, TM4SF4, TMEM139, TMEM151A,
TMEM72, TMPRSS3, TNF, TNFSF13B, TNNC1, TNNT2, TRPM8, UBD, UNC93A, VWA5B2, VWA7, VXN, WDR87, WNT11, ZFP57
